# STAT4

Organism: Homo sapiens
Source: miEAA, TransmiR Transcription factors precursor

microRNAs (24):
hsa-mir-4772, hsa-mir-4308, hsa-mir-6797, hsa-mir-7706, hsa-mir-6831, hsa-mir-3150a, hsa-mir-612, hsa-mir-10396a, hsa-mir-3680-1, hsa-mir-10399, hsa-mir-4795, hsa-mir-4513, hsa-mir-8085, hsa-mir-4479, hsa-mir-5690, hsa-mir-4726, hsa-mir-4734, hsa-mir-635, hsa-mir-629, hsa-mir-28, hsa-mir-506, hsa-mir-3648-2, hsa-mir-5000, hsa-mir-7703
